Organism: Homo sapiens
Source: miEAA, GO Annotations indirect mature

microRNAs (20):
hsa-miR-548aj-5p, hsa-miR-590-3p, hsa-miR-548aw, hsa-miR-576-3p, hsa-miR-3160-5p, hsa-miR-26b-5p, hsa-miR-548f-5p, hsa-miR-552-5p, hsa-miR-3150a-5p, hsa-miR-548g-5p, hsa-miR-18a-5p, hsa-miR-181b-5p, hsa-miR-548x-5p, hsa-miR-19b-3p, hsa-miR-19a-3p, hsa-miR-4775, hsa-miR-1468-3p, hsa-miR-503-5p, hsa-miR-3150b-5p, hsa-miR-106b-5p

microRNA set: TNFSF11-mediated signaling pathway (GO:0071847)
